CAF-1 complex
Xenopus tropicalis, Gene Ontology annotations

A conserved heterotrimeric protein complex that promotes histone H3 and H4 deposition onto newly synthesized DNA during replication or DNA repair; specifically facilitates replication-dependent nucleosome assembly with the major histone H3 (H3.1). In many species the CAF-1 subunits are designated p150, p60, and p48.

Identifier: GO:0033186
Synonyms: chromatin assembly factor 1 complex
Parent terms: is a protein-containing complex
Aspect: cellular component
Evidence codes: IBA biological aspect of ancestor

Genes annotated directly (2):
- chaf1a (chromatin assembly factor 1 subunit A): part of, IBA
- chaf1b (chromatin assembly factor 1 subunit B): part of, IBA
